negative regulation of zinc ion transmembrane import
Homo sapiens, Gene Ontology annotations

Any process that stops, prevents, or reduces the frequency, rate or extent of zinc ion import.

Identifier: GO:0071584
Parent terms: is a regulation of zinc ion transmembrane import; is a negative regulation of zinc ion transmembrane transport
Regulates: negatively regulates zinc ion import across plasma membrane
Aspect: biological process
Evidence codes: IEA electronic annotation; ISS sequence or structural similarity

Genes annotated directly (1):
- SLC30A1 (solute carrier family 30 member 1): involved in, ISS; IEA
